Organism: Homo sapiens
Source: miEAA, NPInter mature

microRNAs (18):
hsa-miR-7-2-3p hsa-miR-195-3p hsa-miR-758-3p hsa-miR-335-3p hsa-miR-425-3p hsa-miR-384 hsa-miR-7-1-3p hsa-miR-491-3p hsa-miR-154-3p hsa-miR-186-3p hsa-miR-944 hsa-miR-513a-3p hsa-miR-630 hsa-miR-876-3p hsa-miR-16-2-3p hsa-miR-664a-3p hsa-miR-3168 hsa-miR-126-3p

microRNA set: RPS21
